GO term: locomotory exploration behavior
Species: Bos taurus
Database: Gene Ontology annotations
Description: The specific movement from place to place of an organism in response to a novel environment.
Identifier: GO:0035641
Parent terms: is a locomotory behavior; is a exploration behavior
Aspect: biological process
Evidence codes: IEA electronic annotation

Genes annotated directly: involved in, IEA (9):
APOE ATP1A2 BLOC1S6 CRBN DLG4 DRD4 LRRK2 NLGN2 TUBA1A
